GO term: beta-ureidopropionase activity
Species: Macaca mulatta
Database: Gene Ontology annotations
Description: Catalysis of the reaction: N-carbamoyl-beta-alanine + H2O = beta-alanine + CO2 + NH4+.
Identifier: GO:0003837
Parent terms: is a hydrolase activity, acting on carbon-nitrogen (but not peptide) bonds, in linear amides
Aspect: molecular function
Evidence codes: IBA biological aspect of ancestor; IEA electronic annotation

Genes annotated directly (1):
- UPB1 (beta-ureidopropionase 1): enables, IBA; IEA
